Disease: common bile duct disease
Species: Saccharomyces cerevisiae S288C
Database: Alliance of Genome Resources disease annotations
Description: A bile duct disease that is located in the common bile duct.
Identifier: DOID:4137
Synonyms: common bile duct diseases; common bile duct disorder
Parent terms: is a bile duct disease
Child terms with annotated genes: common bile duct neoplasm (1)
Evidence codes: ISS sequence or structural similarity

Associated genes (1):
- AGC1 (citrin): implicated, ISS based on SLC25A13 (Hsa) PMID:25216257

Further genes annotated to more specific terms (1):
- MEU1 (S-methyl-5-thioadenosine phosphorylase)
